# GATAD2B (GATA zinc finger domain containing 2B) (part 1 of 4)

Organism: Homo sapiens
Source: TFLink, small- and large-scale evidence

Targets (13321):
ABCB6, EDEM3, NEO1, PUM1, SLC9A6, SYPL1, VGF, ITPR2, SAG, JOSD1, ZNF726, BOK, PLAAT4, KRTAP4-6, SCAP, NEU3, MOCOS, LARGE2, LAMB4, GOLGA2, PPA1, CD160, PRKAG1, TMEM68, CHUK,
TGM1, MAP7, SETMAR, SMARCAL1, TMEM191B, THAP10, TRAV39, ANKRD13A, STOML2, CDH11, ARHGAP35, DICER1, DOK1, SRSF12, NUP155, POMP, PKNOX2, ACAD9, DTWD1, IL17RB, OAZ2, FER, BMPR1A, FLII, NNT,
DNMT3A, RASIP1, BCAS2, PDE3B, USP14, CMTM8, ETFA, MED6, SIAH1, LCMT1, PPP2R3B, NCSTN, GPR87, CCDC80, RNF187, SLCO2A1, CPED1, ZNF649, DYRK1A, LRP3, SERPINA1, HLCS, ISL1, UBE2Z, CNOT6,
BLVRA, ACSL5, CHAF1B, KPNA4, ANKRD35, SCN4B, AMOTL2, HIPK3, PEAR1, ZNF616, GPR17, UBAC1, CCDC51, TMEM35B, CFAP65, CARS2, WFDC3, GLI4, MATCAP1, TMEM127, CNEP1R1, SLC26A11, EPDR1, PGBD5, FUBP3,
RAB14, SUSD4, THAP6, ZNF669, DDHD1, RBM5, TBL1XR1, FPGT, SYBU, APBB1IP, NR4A3, CORO1B, ZKSCAN3, ISLR, TMEM245, HTR1A, PDE12, ARHGAP40, CSTB, DGCR8, TIGD4, CDS2, AKAP19, MEIS1, CYB5R4,
FBXO36, PREX1, NUF2, MON1B, ZNF613, RHOC, SLC35D1, FAABTP, RRAGB, ZBTB32, TARBP2, MPHOSPH9, SLC7A9, TRIB2, TM4SF20, SLC25A10, GJC2, OCC1, SQLE, MAB21L4, YWHAH, DYRK3, PTK2B, PAMR1, NPL,
KHNYN, PLD6, ROM1, CYP2D7, ZBTB40, FBH1, PPP1R14B, PSME2, CEP72, KIF20A, PDPK1, WDR70, YPEL1, MMP7, DXO, COX6B2, NDC80, TOP3B, ZFP62, FHIP1A, SPAG4, PACS1, KASH5, MRPS12, AP2M1,
MTERF4, LSM10, FMNL3, AMIGO2, BEX2, SEMA6A, ANKRD6, EFCAB5, MNX1, TUBA4A, HOXD8, SDE2, VASN, ARHGAP18, SERPINE2, CCR3, AMACR, RGS7, DNAJC12, POFUT1, LAMC1, WDR64, STUM, TAFA2, OSBPL1A,
SCMH1, HBP1, SLC3A2, RTL6, TMEM259, SEMA4B, OCRL, KDSR, CAPZA2, CNPPD1, LMAN2, TMOD2, TXNL4B, DNASE1L2, NANOS3, MLANA, LPIN1, SCARA3, RINL, RPL5, ZNF346, ZNF749, CSNK1G1, INO80B-WBP1, SFXN5,
FOXS1, CLCN3, APRT, CDCP2, ATP11C, ZNF514, FERRY3, FBXO31, ARMC8, CHD5, C8orf48, DNAH14, PDXP, TET3, FABP3, GPRC5B, ATP6V0D1, SFXN2, NECTIN3, ADGRF3, THAP11, TMEM38A, STOML1, ZNF296, KDM3A,
NEIL3, ZFP41, DISC1, TNFRSF11A, FBXO22, RSRC2, TFE3, LMTK1, STK3, PHYHIP, CDKN1A, TM4SF18, RB1CC1, ZNF480, MRPS18C, SPAG8, RNF144A, UBR5, TIGD2, DIAPH2, KCTD8, ACTR1A, MS4A14, STX8, COXFA4,
SLTM, GADD45GIP1, TMSB15B, DDX28, COL6A3, PRRG4, TOM1L1, GLCCI1, NOL4L, RP2, HSPE1, FKBP2, MYBPC2, ERMARD, CFB, HMG20A, ACIN1, ZNF579, NDC1, CCDC136, BCAR1, ADIPOR1, UTRN, SFRP1, FBXO3,
RNH1, CIMAP3, CCDC71L, SMCR8, CHD8, ARHGAP42, ANKRD33B, ZNF529, MACROD1, NDUFB11, YIPF6, SRR, PCNX4, PLA2R1, CCDC28B, RBM6, ERLEC1, PHF3, CYBC1, ACBD3, DDI2, GLO1, HECTD4, OGDHL, TCFL5,
CHIC2, CYP2S1, ARHGEF26, CAMTA2, TSSK2, CLCN4, ZNF491, LPIN3, BID, SUGP2, RP9, PPP1R10, BACE2, TNPO3, GCH1, IFNL1, TPST2, PRICKLE3, SRRM3, MAST2, JADE1, DPYSL2, DNAJC27, TBC1D2, PEMT,
CTXND1, AP1B1, CREBL2, RBL1, VAV1, SMC1B, IRAK3, LRIG3, ACTL6B, THSD1, LNPK, HADHA, ZNF404, CGA, AMIGO1, RRP36, HARS2, PACRGL, SLC41A3, FBXO25, SFRP5, ILF2, SYS1, POU2AF3, EPHB4,
RASSF8, PTCHD4, FAM110C, ZMYM6, ATP1B1, ERBB2, OVOL3, UBA3, INPPL1, CPQ, PFKFB4, KLF2, HR, KRT32, ATP6V1E2, UBE3D, STK35, TIMM13, NPRL2, IL1R2, RPL7L1, SNRPG, DEPP1, SLAMF7, UBA2,
RPRML, TENT4B, LBHD1, RAMP1, FUT3, SRSF4, TSLIG1, ZBTB26, ASAP2, DCAF13, ADPRHL1, ARL5A, WDR45B, ZNF426, SYCP2L, TTI2, KLF16, STXBP3, BAZ1A, MTA1, SYNGAP1, TBC1D25, FDXACB1, PTPRD, BFAR,
MAG, AKAP7, ANKS6, PRKAR2B, SH3RF3, CHST15, VAMP7, ADAM19, IGFBPL1, FILIP1L, ARHGEF11, TRBV6-7, FADD, RMDN3, ZNF526, CASP6, UBP1, LCORL, CDK2AP1, ADM, TARDBP, NUCB2, GALNT6, MARCHF8, VAX2,
GLUD1, FAM227A, CDH18, PABPC4L, SLC35D3, DCPH1, SH2D4A, C6orf47, MINDY1, DENND1B, INSIG2, C2orf81, HBM, ZHX3, EGR4, SHCBP1, PLPPR1, MOB4, PHF21B, RPL7A, UHRF2, SUGT1, PGBD1, OSBPL7, KDM4A,
FCF1, SIRT3, EHD3, CEBPZ, EEF2K, AIM2, SLC39A1, KLHL22, COX5B, CD72, NTN3, BRPF1, CAVIN3, KMT2A, C2CD5, ZNF717, ST14, ATXN7L1, CCDC50, ADGRA1, NOP10, SLC34A2, C1orf167, ALKBH2, NRXN3,
C14orf119, RPL24, PTPN4, PRKX, SLC36A4, NNMT, STRA6, SNX19, HOXA4, MAN1C1, PCYT2, DCAKD, GSK3A, B3GNT7, NUP205, KLF4, ADAMTS3, SCAMP2, ITPRIPL2, USP20, CNIH1, SLC38A9, BUB1B, NTRK1, SLC24A4,
PRPS2, CARMIL2, SPACA9, DUSP8, LTN1, CYTH4, MEIS2, TIGIT, GXYLT2, YPEL2, H2AC12, APOBR, CSRP1, HDAC7, MTFR2, GRK6, PSTK, CADPS2, ACVR1C, SBK1, RBBP8NL, CCT2, FBXW2, NUCLEOLIN, KRTAP9-3,
FITM1, DENND4C, SERPINF1, KDELR2, ZBTB47, FAM120AOS, AK4, RPL27, TMEM238L, N4BP2L1, ETHE1, TSSC4, WDR83, MRPL19, LSM5, ZMIZ2, ALG8, SRI, EPB41L4B, PECR, RNF150, TRBJ2-2, MSTO1, MID1, ZNF395,
TRIO, NDUFV2, GCC2, SKIL, PRNP, TXN2, CCDC12, RGS8, SP100, SLC22A31, ITIH4, AASDHPPT, SPAG16, U2SURP, AHNAK, FBXW7, SEC24A, GYPC, ZBTB42, CENPL, ZNF521, FAM53B, SLC2A1, CADPS, TXNRD2,
MNAT1, FOXP2, RGS14, RAB5IF, COMMD8, GTF3C6, ZCCHC14, LANCL2, C1GALT1C1L, MEGF9, RDH13, DEPDC1B, MTTP, ZSCAN2, RNF122, MAF1, SRSF6, CPOX, AP1M1, GPATCH2, FABP12, ANKS1A, CYP4F22, CDC42BPA, ZNF169,
RNF44, NUDC, EHD4, IL1RN, DYNC1H1, MRPL3, ABHD14B, MRPL14, CSGALNACT2, KIF15, LHFPL5, GDF11, KCNIP2, SOCS7, EIF5A2, UTP4, MTDH, C6orf120, KLHL5, AK9, PHF20L1, WDR43, DNAJC28, ODF2, ZBED1,
EIF4G3, HMGN5, ZFC3H1, TRIM3, ACP1, MRPS30, FEZ2, PMEL, GNG5, AGTRAP, PXMP2, PLA2G6, ATP2C1, RRM1, SH3GL2, OS9, RPS6KC1, MCCC2, BAZ1B, C1D, PATL1, SLC25A14, L3MBTL1, STIMATE-MUSTN1, ENKD1,
RNASET2, CDCA7L, MIEF1, SWT1, SHISA9, GNMT, PPP4R2, MCOLN2, ICE2, BICRA, NEXN, TXNRD1, NRN1, MRPL55, PCDHA10, EFS, DNAJA2, SGPP2, SLC5A6, RHOF, EIF3D, CAV1, ZNF34, RAB8B, TMEM230,
ELFN2, SLC25A46, KCNJ4, PHF14, ME2, PAX6, PPM1M, MLST8, SLC5A11, PSORS1C1, KATNAL2, EYS, KCTD15, HROB, L1CAM, ARPC1A, KLC3, PRR12, SNX30, NDOR1, CHADL, KCNH2, CCDC71, C10orf143, PGRMC2,
COL1A2, PACSIN3, FOXO4, SPAG9, NECTIN1, KIF25, SLU7, TIMM23, FXN, IGFL4, BMP8B, PACS2, NAGPA, FANCD2, PLCD1, EMP3, BRSK1, CAAP1, LTC4S, TDRD7, RAD51B, SFT2D3, HNRNPA2B1, ANGPTL1, WDSUB1,
SRGAP1, CCNG1, A4GALT, CCDC40, RAP1GDS1, HSH2D, ITGB1BP1, UQCRB, UBE3A, HDAC10, SINHCAF, FRAT1, PSKH2, CYREN, SLC67A2, SHTN1, ARAP3, CMKLR2, CHFR, ANP32E, MATN1, HTRA2, ALG9, MMP28, BAG5,
SAR1B, CENPQ, PCBP1, ETS1, ETNK1, ELF2, SRPK2, TMEM63A, POP7, IGF2BP1, PEX2, SCARB1, BDH1, MBTD1, PLAAT1, WDR17, DCUN1D3, TTC5, IVD, GPR157, CORO7-PAM16, DSTN, GRINA, CTDSPL2, FBXO28,
TBC1D8, MRPL49, HSBP1, ZSCAN32, RRS1, CDC25B, RALGPS2, IQCE, PCNT, DCAF5, MYORG, DDX21, MEF2C, BLTP2, PRDX5, DOC2A, PODXL, GLIPR1, NMRK1, LYNX1, ATRIP, PRDM6, GCNT1, ZNF667, ARHGAP27,
PNRC1, ANKMY2, SMARCD3, DNAH12, RAB24, MYLK3, MDS2, KLHL12, ECEL1, PDZD11, KRCC1, GNPDA1, FBXL14, SORBS3, KREMEN2, SLC22A23, SMAD1, FMNL2, RPS9, PRPF40B, CABP4, SLC2A4RG, VPS54, THOC7, ACRV1,
GNA13, TTC32, MASP2, TBC1D19, CCDC9B, EIF4ENIF1, SSBP2, TMC6, BTBD19, ZNF230, ANKLE2, CUL1, CLDN1, RTRAF, MYCBPAP, RC3H1, SGCA, SYNM, PYROXD2, ARMC2, AKR7A2, NKD1, AGTR1, TMEM272, FBXL16,
MAGOHB, IL12B, MTMR12, PCNX3, TRIM62, MAP7D1, TBC1D32, WDR87, RANBP2, PDE4A, PLA2G15, WDR7, LYPLA1, KCNA2, MTERF1, MZT2A, PSIP1, HNRNPLL, GSTK1, HEXD, DAPK2, HPCAL1, CDIN1, EIF4H, COMMD7,
DHX9, NCOR1, WDR53, TIGD1, TMEM183A, ZFAND5, ING2, MYBL1, RSAD1, PIKFYVE, SERINC3, HSPD1, S100A14, NEDD9, C12orf42, STYXL1, SLC35F1, PPIH, SLPI, USP37, HTT, MC1R, HERPUD1, TFDP1, RICTOR,
C3orf38, ESCO1, LARP6, GPR39, CD2BP2, HOXA1, TRIM16L, RIMS3, ZSCAN31, ZHX1-C8orf76, TRIP12, RLF, PBRM1, FOSL1, AGO1, LYPD6B, PHF8, KIRREL2, DIPK1A, COL17A1, ZBTB46, KLF8, SLC35F2, HNRNPUL1, AMZ1,
DCAF15, IFNAR1, UVSSA, NDUFA1, MICAL2, CTSS, DOCK5, ELF5, ELAC2, MCAM, CCNC, HMGN1, TICRR, SNTB1, CDK5RAP3, ZGRF1, HMG20B, RRP9, SYCP2, SLC22A5, DISP3, CLDN7, CMTR2, FXYD5, TMEM69,
BLTP1, SEL1L3, BTAF1, HADH, BBS12, ANKRD40, DACT1, ASDURF, PNPLA5, BIRC6, RABEP2, TPK1, DBR1, AKNA, ADGRA3, PEX11A, CEBPA, NFATC2, COPS8, TDP1, MYO15B, CACNA1A, PPP1R42, ACP5, CYP4V2,
EEIG1, FGD6, ZNF264, B9D1, ELK3, TSPAN15, PITHD1, PGAP6, TOMM22, UBE2F-SCLY, SFI1, UTP23, DZANK1, RPL4, ZNF354A, CDKL3, PTPN14, CBARP, LLGL2, CFAP95, NICOL1, CGREF1, TRAPPC9, MIOX, PANX1,
FOXL2NB, PSMD9, ANKRD17, CNTN4, CHRNA7, NDUFA3, SLC44A4, RPAP2, MTHFS, ZNF736, SHQ1, GPX8, TBCE, SAMD4A, SRCAP, GALK1, KMT5A, ADO, CLU, CYTH1, SEC24D, RBM7, DCUN1D1, SHARPIN, PDS5B,
DNASE1L1, CERS1, FAXC, ZNF16, B3GLCT, IRF6, PHOSPHO1, STAMBP, PTCHD3, PMPCA, USP50, SDC2, SNX21, SMARCC2, SEC61G, DPP3, RRAS2, FAM133B, ANKRD20A8P, DIP2B, ANKRD36, CCDC171, RNF32, CCDC59, SGCB,
MISFA, UTP14A, C10orf67, ZSCAN16, MRPL34, NPW, ADGRG4, CLTCL1, FBXO16, CFAP119, INSR, CDCA3, ABCC2, THAP2, TRAM2, CERT1, CELF6, MTG1, ZNF75A, ZNF611, NPAS2, MRAS, SMYD5, VPS35L, PPP3CB,
HIRIP3, CA5B, ZNF589, CACNA1H, NKAIN2, FBXL3, SP6, ACSF2, ARHGAP4, PCED1A, DOHH, HTR1D, ZBTB10, TARS2, CLGN, CEP164, KPNA5, PRR23B, TMX2, PPDPF, FNIP2, GSDMC, ELAVL3, CHDH, REEP5,
SPAG5, SKOR1, TSNAX-DISC1, PSMB7, MARCHF11, PIGB, XPNPEP1, SNX2, MPC2, EVL, PBX3, PRKCSH, RBBP6, SLC25A1, YEATS4, PSMC1, TSPYL5, PSD3, LNP1, LPGAT1, PLEKHS1, CCSAP, FAM111A, SPINDOC, CFLAR,
ADRM1, B4GALNT3, ZBTB3, INAFM1, SUV39H2, MADCAM1, VTA1, TRAIP, ERC2, ADORA2A, PLB1, LDHAL6A, LRRN2, RAPGEFL1, ZDHHC18, IGDCC4, POLR2C, MAGI2, EPS15L1, SIDT2, LRRC41, CPSF4L, GNPNAT1, PPP2CB, BLMH,
AOPEP, ALG14, PRIM1, NIPSNAP1, ZFYVE1, DLGAP1, ZMYND8, CREB3L1, SS18L2, SERPINB6, ARHGAP1, GPATCH11, TUBGCP6, TRIM6-TRIM34, MPDU1, HELZ, LMAN1L, DOCK1, VIT, PGRMC1, FLT3LG, SDCBP2, COPS6, PNN, CPLANE2,
SLC24A1, HGSNAT, EEF1A2, RPL3, MVB12A, CKB, LSM2, MKKS, VPS37C, LCN2, ZFTA, KIF27, HPCAL4, ZNF224, BCR, EEA1, NUP210, FCHSD2, RILPL1, KBTBD6, NR1H3, PHTF2, SAPCD2, TWF2, NOAZFP,
TRAP1, AUH, WNT4, CSRNP2, FNDC10, ABCG4, NHSL3, MDN1, CACNB3, PPP4R4, ZNF511-PRAP1, TNFRSF19, NR0B2, PGM2, STX6, GLT8D2, MIS12, ORC3, RHBDD2, MIEN1, TLCD3B, KLK6, TOM1, ATF3, HCST,
AHSA2P, CSTF2T, B3GNT8, ALG1, PRPF4, BDP1, TMPPE, RTL5, LYAR, ST6GALNAC6, DBI, CFAP53, NCAM1, TMX3, GSTZ1, DCUN1D2, MMEL1, UNC80, MOK, IAH1, C11orf91, TNP2, ZNF841, PTTG1, ACP7,
DNAAF9, SF3B1, DENND4B, VEGFB, SMPDL3B, RAN, ALG5, SSB, ZBTB7A, AGO3, ORAI1, HS6ST1, APAF1, SNRNP35, SH3BGRL3, ASB1, DCTN5, TSHR, LBR, GRHL1, ANKRD31, CD44, COX11, ITGA10, SPPL2B,
C9orf43, POGLUT2, SIGLEC15, CA12, PSKH1, FASTKD3, GOSR2, EFHD2, RHCG, C5orf67, ZNF555, NUP214, RFNG, PHKG1, TSC2, G3BP2, HLA-F, OTULINL, AKTIP, ORMDL3, GSG1L, SELENOI, LYRM9, EIF5A, SREBF2,
TZMP1, PTGES3, HCRTR1, GK5, DENND4A, ZAP70, WDR1, TRIM32, FBXL15, TMA16, RSPO3, IMPDH2, ZNF705EP, POLA1, UTS2B, ADGRF1, ZNF573, ATXN1, CAB39L, IFT122, CARF, SMG9, CCDC167, LINC03040, CNN2,
EPB41L1, BHLHE41, EVA1B, RSAD2, LRRC75B, TCEANC2, TUT7, ZNF878, NCLN, KDR, HYOU1, BLOC1S6, SERGEF, TALDO1, ADGRE2, GSTM2, ZNF142, NSMF, GPN2, FNDC5, APOBEC3C, SAMD9L, KCNJ13, ADA, PRKCG,
HIVEP3, ZWINT, COMMD3-BMI1, MIP, NAMPT, ATP6V0E1, PCDH7, CCDC184, ADAT3, COMMD2, NT5C3A, GPR6, ITPRIP, CASTOR2, POLR3K, PLPP6, PLGRKT, RAB22A, EARS2, KLK10, SUMF1, GMFB, PITX2, ELL, PTN,
ACTR3B, TICAM2, SPACA5, ATG9A, ZNF66, SMPD4, CAPN2, VRK3, PPP2CA, NCAPD2, EXOC3, SHISA8, KCNA4, ADAM28, ISM1, PRELID1, NABP2, ENKUR, CYP4B1, ENO4, NENF, UBXN2B, IRF1, AFTPH, EFCAB7,
NPAS3, B4GALNT2, ZNF358, IFITM10, LMO3, MAP3K11, BPHL, SLC22A17, NAPEPLD, PEX7, PRPSAP1, UBE2N, TOP1MT, GRB14, ZNF226, VCL, SIRPB1, ICAM1, SAA2, BLVRB, SHOC1, CHRNB2, LRCH2, SFN, PHKG2,
FAM161A, RAB27A, ZNF280D, RPS27A, SNAI2, H2BC4, ABCD4, PAK4, LRRTM3, DRAM2, SLC25A42, HGS, RPS6KA1, SCO2, DMWD, SPTSSB, CTSB, PLK4, PHB1, BICC1, SYDE2, TIPIN, SLC44A1, NRN1L, TRIM45,
FAM120A, CYB5R5, COMP, ARPP21, TTC16, TNFRSF1B, HIP1R, NLRX1, PIGZ, PLEKHF2, PFDN4, PHKA1, MRPL33, MT1E, NDUFAF5, CCNL1, COP1, PHLDB3, RER1, NAXE, SMG1, ERH, ZNF41, PLEKHO1, IHH,
ZNF800, COQ3, DBP, NSRP1, NOL3, ZNF213, LPCAT4, BRD2, F11R, UPF3A, MISO1, CDKN2C, TMEM184A, NPIPB4, TPRKB, SRRM2, MNMIP1, ZKSCAN5, MSR1, DDX23, FAM186A, CYP2W1, CIZ1, TMC4, RNF145,
KPNB1, SHMT1, TARS3, SLC30A6, SP1, HERC2, MALL, TOM1L2, ZMYND19, RP1L1, JSRP1, GUCA2A, ADSL, EGFL7, KDM2A, ZNF497, CLDN12, TMEM170B, KRTAP4-4, ZNF473, ZBTB22, KIAA1217, CCNI, RFTN1, FGF19,
SH2D7, CAGE1, TMEM33, KCTD1, CENPA, KRTCAP3, FCHO1, GFUS, CBR1, CCDC6, RWDD2A, VTN, DHRS2, CPNE9, POLR1A, PLEKHG6, DNAJB4, BIVM, ACTR3, PAN2, NR1H2, NPFF, RPS7, RAB3C, CDH23,
SPATA33, NDUFAB1, AGO4, SENP5, TEX22, IMPACT, SUGCT, USP32, ITPK1, NARS1, GPHRA, PITRM1, UBXN2A, PTPRM, DLG2, ETV2, EPPK1, KAT14, DCAF8, ANXA8, FGF8, ELP2, ZHX2, PJA1, PIP5K1B,
SCRIB, RRN3, CWF19L2, C1orf50, ABCA4, SIRT4, CCND3, CYP2U1, FAM110B, SLC12A9, MUC3A, PIGT, TDP2, SECTM1, MT3, PELI3, FBLN7, TIMP1, DNAJB6, DENND2A, SBF1, HNRNPF, RUNX1T1, ZNF830, PARP14,
UTP3, GOLIM4, SLC9A7, USP49, MRTO4, KCND2, SMAD7, RAB3GAP2, ELAPOR2, NCKAP1L, KLHL29, PCSK1, PALM3, JAK2, SLC26A9, ABHD5, BCCIP, OPN5, NEMF, OPHN1, MTSS1, ARL8B, EEF1AKMT4-ECE2, MUC12, POLR2M,
NXN, AR, TGIF2, RIT1, FBXW4, IER2, POLDIP3, MPZL1, FRG1, ZNF804A, CEP57L1, TBCC, TNK1, ZNF540, ANAPC2, ARHGDIA, SLC25A23, CCT4, DPH3, KCNT2, PPP2R1B, LEF1, EFCAB12, SAYSD1, AKT3,
VARS2, AP3M1, BATF3, RSPRY1, BCL2L12, RALA, FUT1, GPT2, MARCHF2, ZNF664, STN1, EFR3B, ZNF688, SLIT1, ZNF490, TSFM, C6orf89, NMT1, AREL1, ENPP5, SH3BGRL, WRAP53, TRBV20-1, C8orf44, RNF38,
TRIP10, CARD14, SLC1A1, ADD2, GPATCH4, DOK7, MEAK7, CLIP3, SNX7, LOXL3, YIPF1, MOB3C, ZNF584, SIRT7, CENPT, PADI2, TMEM107, PRDX3, EMG1, NOC4L, RBM18, EIF2S2, ZNF622, SPPL2A, MTCH1,
MB, ABCF1, RBFA, CCDC85A, SNX24, NBL1, PTGR3, METAP1D, HIPK2, ADPRS, NOC3L, SSX2IP, HRH1, TASOR, CRACDL, PLXNB1, CHCHD2, SEPTIN9, TP63, RHPN2, FBXO24, HECTD3, SULT6B1, KHDRBS2, HDHD2,
PPCS, KLHL20, MMP23B, ADCY3, AP1G1, TMEM82, YWHAE, PLCB4, MED16, RAI1, ZNF251, CDC50A, COG1, IFT46, UQCC6, CNDP2, MGAM2, OXSM, ANKRD34A, DUS4L, YY1, CTDSPL, FBXO41, PARD6G, CSAD,
ODAD1, BMP1, RAI14, HAVCR2, CUL3, TOP2B, ZNF367, DMPK, AZU1, SCOC, PAX7, ITGB3, COMTD1, TRBJ2-2P, HSF1, GLOD4, USP9X, STING1, KCNC1, FSTL5, NBPF12, RIBC2, COL25A1, GPX1, IRF9,
TNXB, NAA60, B4GALNT1, CARNMT1, UBE4A, YWHAB, FAM237B, FBXL8, PARD6A, SYT7, TEAD4, AXL, ETV4, BDKRB2, CARM1, TMEM52, CDYL, C22orf23, NUDCD2, SSNA1, MAPK15, HDLBP, MANF, HJV, NMUR1,
HAUS4, ISG20, AKIRIN2, PRMT6, MATN2, RHBDD3, WDR55, UBAP2L, SFR1, TFB2M, TXNDC5, CASC3, DNAJC25, SKIDA1, MIIP, RC3H2, OCM2, SEC13, ATP1A2, HIGD2A, TIGD6, PES1, NAA25, CDK5, RPL41,
INPP4B, IGSF3, LENEP, MPP3, FST, ERN1, MVP, SLC25A11, TSPAN10, PM20D2, ADIPOR2, HMGXB3, WNK1, POPDC3, EMD, PXK, KDM4D, PIAS1, PNP, ACHE, WSB2, B4GALT2, FAM43A, DUSP7, ROBO4,
TSTD3P, ARF5, KLHL28, TRBJ2-6, ANKZF1, ZNF415, RRP12, BRD1, RFK, SLC29A1, TXNDC16, BCAS3, SLC16A3, RSPH1, DMC1, PRRT1, FRS3, IDH2, MKX, TRMT11, TMEM143, SEC22B, DHRS12, COQ7, MXRA7,
H4C1, ATP2B1, AP1AR, IQSEC1, TEX12, MIPOL1, TMEM41B, VDAC2, ZSCAN12, R3HDM1, TXNIP, ENPP4, ZNF652, CHST12, FIBCD1, PRMT5, ARHGEF1, STX7, HSPA5, LCN8, ZFP69B, AKAP10, KRT8, MTA3, AURKAIP1,
KLC2, MEGF11, NCR3LG1, PRICKLE4, BUB3, RNASEH1, RANGAP1, FAM9C, SDC1, EPB41L5, NARF, AMPH, S1PR2, CGRRF1, ARFGAP2, RAB12, C6orf132, ZC3H8, SLC2A14, FN3KRP, MUC1, ZNF768, PRPF38B, ZNF564, LGR5,
ZBTB6, ZKSCAN2, CCN4, GPAM, AMPD2, GULP1, WDR33, TRAF7, IRF5, RNF223, NEURL4, KCNJ6, COX19, GNL3, NADK2, TK2, NEDD8-MDP1, ACSS1, FTSJ1, WDR11, RAB6A, PUS10, SPIRE1, MOB3A, CALY,
HSD17B3, TXNL1, PLRG1, MAD1L1, IFT20, SLC51A, KCTD5, PPARA, DNAJC1, EFR3A, SPMIP5, C12orf60, CTPS2, ANK2, DBNDD1, PRDM8, ETFDH, RANBP1, KCNG3, FDPS, SCNN1G, RBM20, PPP3CC, NAV2, AKNAD1,
EIF2S3, CCR7, NIPSNAP3A, AJUBA, UROS, GORASP1, LGALS3, HMGA2, PTPN6, BPNT1, SNRPB2, FAM168A, PELI1, RPL29, CLDN25, KLHL27, LRFN2, C13orf46, CABYR, ERLIN1, SUMF2, RSU1, GDAP2, SAP30, LGALS1,
GTF3C3, ZIC4, SLC29A3, PLCH1, ZNF155, FERMT1, RUNX2, CWC27, SEC14L6, LTA, PLEKHN1, DMAP1, IKBKE, SCN5A, CCDC61, MCPH1, RMND5B, SAFB, AZIN1, DCST2, CLN5, MTNR1B, FARSA, NLE1, PAX8,
ADAD2, ALG10, MXD1, FANCI, DCP2, NDUFB10, SKP1, ABCB8, FAM91A1, KCNT1, SLC22A16, HSD17B8, PRKCA, GNG12, BFSP1, HDAC5, CRLF3, SAMTOR, OR6B3, LYSMD2, DYNLL2, MEI1, KLHL38, SMIM20, TPM4,
NUP43, STAG1, MED10, SLITRK6, ECHDC2, PPAT, SEC61B, APOH, ARHGEF18, LY6D, PKM, RPL36A, CDK16, KLF18, CYB5D1, CDR2L, USP53, FBXO6, ATOSB, RBM14, TRPM4, RPL17-C18orf32, SCX, PARP10, YIPF3,
CHN2, COA6, PNMA2, KALRN, SLC37A1, GLIS3, RPAP3, ATP10D, ID1, BHLHE22, MRPL9, MRM3, RUVBL2, STAU2, CFAP90, RAB11FIP4, TRGV1, ZNF146, UBE2E1, FLT1, FOXC2, IFI44L, KRTAP9-8, TMEM150A, ITGB6,
SPATA17, PTGER3, PITPNM1, TINF2, C9, SFSWAP, HSDL1, OSTC, FRS2, SNX29, ANKRD13C, ANKRD50, DCAF4, LFNG, RPUSD4, PLBD1, SUPT3H, TMEFF1, PTGES2, KLHDC8B, RND2, GATM, SCYL2, FBXO9, B2M,
SULT1A2, INPP5J, CADM4, TRPC6, ZNF574, SLMAP, WWC2, RASAL2, ZEB1, ACO2, RNF123, ERCC4, MPDZ, DIRAS2, LDAF1, TMEM229B, YME1L1, TWNK, SGSM2, TRIM23, SLC27A2, TTC24, DHX36, C2orf69, FA2H,
TMEM80, GLIPR1L1, CD247, EBF4, CYP1A1, FLYWCH1, DSN1, MRPL58, APOLD1, RAB3D, SIPA1L3, POLR2L, CENPBD1P, LRP10, TCAIM, RPAIN, ATP6V1G1, RXRB, EPHA10, FAM78A, EIF4E1B, KCNQ5, RNF152, MST1R, TRABD2B,
CYSRT1, CALHM5, ZNF707, RPS27AP5, TBX19, PPP1R14C, CREB3L4, RPIA, TRBJ2-7, FBXO48, SLX9, GATAD1, GLIS1, TRMT1L, OPTN, ASAP1, EMC4, JMJD1C, GPR158, GJC3, NOD2, SLC38A6, MSANTD4, GPAT3, HMCN1,
ECI1, AQP1, BLOC1S5, PEG10, SRD5A3, SDC4, RAD50, PYCR1, OR5B17, TM2D1, RINT1, EFNA1, ENO1, DNAJC11, KBTBD3, ECM1, PGD, MCM3AP, DYRK1B, TPCN1, TMC7, CAMKK2, RNF181, DTNB, TRIP4,
SAMD13, MAPK4, MT-CYB, QPCTL, SACK1G, CCDC180, ELOVL5, UMODL1, MED11, TUB, ZDHHC20, HILPDA, PARP12, TIMM17A, KIF14, CHD9, ARID5A, COL23A1, RNF113A, SPIN1, WIPF1, TMEM61, SLFN11, ACTR10, RASGRP2,
OSBPL9, DENND2C, DYM, C2orf92, C21orf58, ENTPD7, TTN, HNRNPC, SEPTIN5, POMGNT1, DIS3L2, ADGRF5, FERMT2, MEF2B, SDC3, SP4, ZNF256, RESF1, FGFR1OP2, CCDC191, NUDT14, PSMC2, MBD3L1, CTNNB1, DEDD2,
NAAA, GTPBP10, IARS1, TANGO2, SSPOP, DGLUCY, ZNF619, WDR25, CBX2, MED31, THRA, RNF168, MLXIPL, FAM53A, RBMS1, P2RX7, DSCAML1, CALU, EIF3H, GRAMD2B, CLN3, TAF1D, ACP6, CTRL, CYTH3,
ZNF33A, COL4A1, CLK2, PAAT, TRPM6, DAPK1, C5orf15, MEX3D, AKR1B1, RASSF5, CYB5R3, ZNF321P, FBXO5, CMTM7, TBC1D14, MLLT1, QTRT2, GUF1, IL17RD, KLF3, TOMM6, UBN2, BACE1, ARMC10, ZNF528,
RBX1, SCYL1, HDIP1, CIDEB, MAP1A, RRP15, PITPNC1, SSBP4, ATR, CRELD2, TAMM41, PIGH, TMEM14A, SNCB, GLTP, JMJD6, PDCD6, RNF4, TUSC3, ATL2, BCL10, CAMTA1, BUD13, LY86, ADGRV1,
INTS6, VWC2L, PHACTR4, PAX9, EPGN, HPCA, ANKRD39, SERPINI1, WDR90, RPL23A, IL1RAP, B3GALT4, PDE4D, DLL4, NUBPL, HNF1B, EGR1, PIK3C2A, EFTUD2, STYK1, TFRC, SYNE4, IL11RA, SLC27A3, PPARG,
NCALD, PWP2, PLP2, POLR2G, NR2C1, MIS18BP1, USP33, CAPG, RUNDC3B, ERRFI1, HACE1, ZNF682, MED22, RXFP3, DTL, CTNNA2, KPNA1, RABEP1, CCND2, CEACAM16, ZNF329, MLF1, BMPR2, TSSK6, RPL26,
GPATCH1, UPP2, ONECUT2, TRBJ2-5, DOCK7, INTS13, THADA, KBTBD7, IKBIP, MYEOV, MORC3, USHBP1, TRMT44, SFTPA1, CYBA, EXT2, PLIN2, ZNF175, CTDNEP1, ITGAL, MIGA1, DHX58, FKBP10, SIRT6, CHORDC1,
B4GALT4, SEMA7A, RSPH3, ZNF583, KIAA0930, KCNK9, LRRC1, SEC61A1, IGLJ1, NHLRC4, APOM, TNFRSF10A, SPRY4, ZBP1, RNF180, CARMIL3, EML4, ENOSF1, TTC14, ZFP91-CNTF, NIBAN2, NOTCH2, SOX13, ANGPTL8, RNF114,
SMDT1, EXOC6, HK2, LRFN3, MYO1B, RARRES1, TTC3, MED19, CRKL, SLC25A19, ZBTB45, STARD3NL, ZNF774, PPP1R3A, DRC4, CAPRIN1, PALS2, PIWIL2, PGAM5, SNORC, MIER2, RGS20, DDX59, TRIM55, MACO1,
MARCHF9, SERTAD1, ATF1, CDK10, DHX34, RASGEF1C, CEACAM1, PTK6, GOT2, EME2, STK17B, TLR7, MYPN, TKT, PLEKHJ1, ZNF549, LEMD1, MYD88, ZNF132, CCDC127, NCBP2AS2, PTS, SPINK2, ANKH, CNR2,
USP4, SMIM14, IL27, PAF1, DMGDH, ZNF302, APPL2, ZNF552, TRPV6, SNX10, LEPROTL1, ESF1, CDV3, FRMD7, PPHLN1, RYR2, ANKRD49, H2AC14, DCTD, MPST, PDCD5, AKAP12, IFT56, SLC35A4, PELO,
ARL6IP4, PHLPP2, LIAS, ERCC5, SLC25A35, PKP2, MTERF2, NOL4, ZNF180, CCDC62, LRTOMT, FGFRL1, SLC35E3, ZNF345, CYP27A1, PHLDA3, MBNL3, ARK2C, GAB1, CA1, ZNF700, CITED2, RBM38, IFT88, PABIR1,
ARL2, ZNF234, TMEM123, AXIN2, GSTO2, NAT1, TPGS1, SAP130, SRSF5, DHCR24, CUL4A, ACADSB, MAML1, CCDC91, ANKRD20A4P, OSTF1, SPG11, PPP1R3E, KCTD2, FAM24B, ESS2, FAXDC2, INTS4, TRMT10B, HSDL2,
ATP1B3, TGFBRAP1, TBC1D17, GCN1, MKNK1, SKA1, SGPP1, DNAH7, C22orf15, MTA2, TRRAP, CNOT6L, DCAF17, GDI1, DNAAF6, SPECC1L, LAMC3, SIAE, CPN2, BTN3A1, SACK1E, TLR1, PRAME, CAND1, SKIC2,
ARHGAP29, GON4L, MICOS10-NBL1, CREB5, TATDN1, C1RL, TRIM14, BRCA1, SLC2A8, LAD1, DHX15, MED29, TRAPPC6A, DAD1, HEG1, MLLT10, SNAPC5, CNPY3, FAM228B, ING5, EHBP1L1, DUSP4, DOCK8, PSG4, MANSC4,
PARG, PNPO, ESYT2, HYCC2, TRIM39, POMT1, SESTD1, CAPN9, SFTA3, APOBEC3G, TRAJ5, LCLAT1, URI1, C22orf39, ALKBH6, TAPT1, SCGB2A2, DDIT4L, TRPM2, CNTLN, COG2, TENT2, MRPS25, H2BC17, FAM8A1,
ZNF324B, FIGN, TMEM131, RFC4, DEF6, P3H2, RERGL, PODN, MTBP, TPP2, GPR85, CELF5, SLC36A1, HDAC2, RBM23, SCN1A, TMEM25, CIAO2A, SESN1, ERICH1, RBM48, SPCS1, SUDS3, ANAPC13, OMA1,
PCMTD2, STAT2, PARVA, POU2F3, BCAN, SLC15A4, CTSZ, ELOVL1, XPO1, NOP2, GABRQ, ATG3, IL1R1, EMILIN2, WDR59, C5, ZNF138, ANKRD13C-DT, NOX5, DNPH1, CENPO, TIMM44, LINC02898, WASF2, THSD4,
ULBP1, ASIC1, ADAP2, ZWILCH, RAD1, COLGALT2, MYBL2, LAPTM4B, LRRC14, ATP6V0D2, ZC3H3, PRKAR1A, MIB1, MTARC1, PPP1R9A, WDR75, LSM7, SURF6, SDHB, MAL2, TM4SF1, CHM, TP53I3, H1-4, ICAM3,
USP45, CHST3, FAM110A, SLC39A3, PDIA6, LEO1, RANBP10, TOR3A, PLEKHH3, ITFG1, PAXBP1, GLA, NDUFA9, CHGA, NUMB, PARD3B, FBXL2, SERBP1, MPEG1, CTSL, AIRE, KLHL32, VPS36, PIP5K1C, DBT,
BCL7A, METAP2, IP6K2, PCGF5, PDE10A, PPFIA4, GCGR, FGFR3, ZW10, MCM3, CHMP4C, SENP1, FOXN3, ZBTB44, ZNF620, SETD1A, SVIL, PKHD1L1, TMEM14B, CGB3, CDK11A, EXTL2, TNFSF12, FAM50B, SCG3,
WNK2, USP46, MARS1, SOS2, EIF1B, HAUS5, DNAI1, ZNF599, PCF11, NSUN3, MTMR9, ALDH3B1, PCNX2, ERG28, SERF2, DNAJC25-GNG10, MTMR2, MID1IP1, FOS, ELL3, VOPP1, CMYA5, FXYD6, ZBTB39, KIF11,
BAIAP2L1, C15orf40, CTR9, ALDH1A3, PIWIL3, C1GALT1, WNT2, SMAD6, ELMO1, IRF4, IGBP1, WDR48, RAVER2, DRD1, ZNF563, FIG4, SNX6, TOR1B, RIC8A, FMO5, CIAO1, NEDD4, LRRC8E, HEBP1, HNRNPK,
STRN4, CABP7, TMEM223, TCEAL1, UCKL1, SENP6, COA8, METTL23, SLC2A4, PMP22, UBE2I, AMER3, MRPL52, YOD1, OGDH, SLC16A14, TMPRSS3, CBLC, DONSON, NBPF1, GAS7, NEURL3, CLDND1, CDADC1, FTO,
CCDC78, NT5C, EPM2AIP1, LIPH, ALS2, RAB15, SLC5A9, SLC25A43, ARC, VNN1, MAST1, INKA1, HPS6, CIB2, TTLL8, C12orf76, TMEM191C, CST6, RAB39A, TWIST2, PNCK, ZNF185, FGFBP1, CNMD, TMEM44,
SAMD8, MZT1, PLPP3, MAT2B, ITGAV, DUSP12, AK7, RS1, POM121L2, RAPGEF2, RFESD, ZNF433, ESAM, MCEE, CYP39A1, PALS1, SNTB2, UBR3, CSTF2, DAGLB, TPPP3, SH3TC1, CPVL, TBX20, TRBV11-3,
GPR35, MAP3K3, MRPS14, GJB3, CDKN1C, LRRC63, GTF3C4, ZFTRAF1, METTL18, SFMBT2, SEMA3C, STAG2, STAC, TSPAN8, TAF5L, CENPN, SLC2A9, ARID3C, GRK4, APLP2, TSLIG3A, PRDM15, PSEN2, SRP54, KRT14,
ZC3HAV1, RBCK1, WDR46, SLA, CAT, ACADVL, SUPT7L, ZNF706, TRAV17, WBP11, NBPF15, ZNF32, ZNF672, CACNA1C, MBLAC2, SPDL1, PIK3IP1, ZNF493, COX4I1, CALHM3, GASK1A, PIK3AP1, CAPS, PHLDA1, SNX1,
DOCK10, MAP2, OLAH, ZFP82, HAS3, FAM227B, MATR3, FAM171B, INTS15, BMP7, SUSD6, USP18, CIAO2B, ZHX1, LIG4, HHATL, EPO, PALM2AKAP2, PPP1CB, NCAM2, FLOT1, TGM5, ASNS, NCKIPSD, NCOA7,
ECE1, MTFR1, NCCRP1, RANGRF, CCDC66, UPF3B, MS4A7, TFPI2, TBC1D24, MSANTD2, PRDM10, NPR3, CDK4, NOTCH2NLA, CATSPERQ, SPDYE2B, SNX4, FBXL5, BATF, APC2, TXN, FAM217B, LRRC40, GRK5, CDC14B,
H2AC20, ACTL6A, S100A8, PDGFD, H2AC7, NXF1, RILP, ZNF92, ALAD, IGSF9, CENPX, TTLL10, CCDC125, SH2B1, MGMT, TRERF1, INVS, SRD5A1, CHD4, ABCG5, MARCHF7, ENTPD4, CLDN8, ERLIN2, TMEFF2,
RHOG, CAPN5, NCEH1, FMN1, ERMAP, CTC1, PPOX, SON, SLC45A4, PHAF1, MMAB, NOMO1, TTL, TNNC2, OCIAD1, SLAMF1, EXO5, PRKAB2, H2BC26, PPP5C, MECR, ENSA, CRTC1, TMEM37, KYAT3,
ELP5, SIK3, WFS1, CFAP144, GTF2H2C, NPHP4, STAM2, ITIH1, SCAND3, OGFRL1, HMOX1, PGC, RNASE4, COL19A1, SACK1F, PELI2, RAP2C, RALGDS, ACSL4, F5, PKD1, GNPAT, AFAP1, PLA2G4E, TJP1,
HNRNPH3, IREB2, FAM184A, TFEC, EXTL1, GCK, NR3C1, CNOT4, SCAF8, SPRED2, GDAP1, FN3K, CCDC106, ALDH1A1, ZNF266, UCP3, H6PD, CCDC24, HP1BP3, CHST6, STK4, AUNIP, BCL6, CAPN10, IFT140,
DSG2, RNF216, BBS9, RAD23B, MIR9-1HG, NUDT17, MED12, MICOS10, CLEC9A, SPATA13, NUDT4, MCM5, BHLHA15, NF2, ITGA2, BAG1, C5orf63, CRYAB, MDM2, TRIM65, CCDC192, DIO2, GBX1, NSUN6, ZNF248,
BORCS7-ASMT, ACKR2, RABL2A, ZFP36L2, AP4B1, ADGRL2, UBXN8, GTPBP8, ZNF24, FBXO7, TAF1C, ZNF140, ANKRD34B, GLI2, RPS4X, UBA52, RAB26, AP1M2, BICD1, MLF2, HNRNPL, NPC1, MRNIP, TSR1, BZW1,
RBPMS, MBD5, YY1AP1, CERS2, TRIM29, RETN, DEPDC4, NMT2, ASB6, AKT1S1, KCNK4, MDFIC, ASCC1, RPGR, VWA3B, TOMM5, VIM, VAMP2, POLR3B, RPP40, IGLC1, TMEM214, SNX8, INPP5E, LIN9,
DARS2, SLC67A1, SLC35B2, NFAT5, TEX2, TNS2, SSU72, EPN2, LSS, SLC47A2, ZNF737, ZMYND12, STC1, MICB, ENPP2, TCTN1, OR2H1, UHMK1, RAB29, ADCYAP1, C20orf141, ZNF687, CDC20, PTMS, YPEL5,
PLEKHM2, ZNF836, SAT1, LSM14B, TSSK3, CLIP4, FTCDNL1, SLC2A6, GALT, ZNF593, COX7A2, POM121C, SPTBN2, RPL9, CHCHD6, SLC35H1, DPF2, HGH1, PALM, ZFP1, MAP2K6, CHST7, ZNF18, TRAPPC4, S1PR3,
TRMT61B, NEURL1B, NRSN2, KDM7A, TIAL1, PSMG3, C1orf54, RPRD1A, ANKRD11, PRXL2B, TSKU, TAB2, UBQLN2, BOD1, MTPN, TOPBP1, ACAT1, NEUROD1, DMRT1, FAM114A2, CCR10, FPR1, MYO7B, THRB, KRR1,
TSN, MTREX, UBFD1, AAK1, LMO4, MYBBP1A, TMEM216, HMGXB4, WDR47, HACD3, MARK4, IL22RA1, LSM14A, RBM42, TRAJ24, ZNF727, DHX40, RIMS4, MTMR8, RAVER1, DAB2, RASL11A, NR1D1, FAM174A, FXR1,
ZDHHC17, SLC35G1, ATP6V1G2-DDX39B, SH3BP5, PRELID3A, NEUROG3, FICD, FBXO44, APBB3, GOLM1, GFI1B, GINM1, MCOLN3, ZNF197, ALDH7A1, RPN2, YAF2, USE1, SORT1, ASB13, SCNM1, FLNB, SLC6A19, BYSL, HIC1
